Set: PMC7760417 F1
Species: Homo sapiens
Database: Enrichr library PFOCR Pathways 2023
Study: PMC7760417
Set type: genes read from a pathway figure of a published paper
Resource: https://pfocr.wikipathways.org/

Genes (9):
- IFNAR1 (interferon alpha and beta receptor subunit 1)
- IFNLR1 (interferon lambda receptor 1)
- IRF3 (interferon regulatory factor 3)
- IRF7 (interferon regulatory factor 7)
- IRF9 (interferon regulatory factor 9)
- MYD88 (MYD88 innate immune signal transduction adaptor)
- STAT1 (signal transducer and activator of transcription 1)
- STAT2 (signal transducer and activator of transcription 2)
- TYK2 (tyrosine kinase 2)
